Set: ppp2r1a
Organism: Homo sapiens
Source: Harmonizome dataset GeneRIF Biological Term Annotations
Set type: biological term
Association: gene-biological term associations from literature-supported statements describing functions of genes
Measurement: association by literature curation
protein phosphatase 2, regulatory subunit A, alpha. This gene encodes a constant regulatory subunit of protein phosphatase 2. Protein phosphatase 2 is one of the four major Ser/Thr phosphatases, and it is implicated in the negative control of cell growth and division. It consists of a common heteromeric core enzyme, which is composed of a catalytic subunit and a constant regulatory subunit, that associates with a variety of regulatory subunits. The constant regulatory subunit A serves as a scaffolding molecule to coordinate the assembly of the catalytic subunit and a variable regulatory B subunit. This gene encodes an alpha isoform of the constant regulatory subunit A. Alternatively spliced transcript variants have been described. [provided by RefSeq, Apr 2010] (NCBI Entrez Gene Database, 5518)

Genes (4):
- ARID1A (AT-rich interaction domain 1A)
- PPP2R1A (protein phosphatase 2 scaffold subunit Aalpha)
- PPP2R5E (protein phosphatase 2 regulatory subunit B'epsilon)
- PTPA (protein phosphatase 2 phosphatase activator)
